# ZK 164015

Organism: Homo sapiens
Source: Probes & Drugs

Targets (14):
- ALDH1A1 (aldehyde dehydrogenase 1 family member A1): biochemical pActivity 4.45
- CYP3A4 (cytochrome P450 family 3 subfamily A member 4): biochemical pActivity 6.2
- ESR1 (estrogen receptor 1): cellular pActivity 7.7
- ESR2 (estrogen receptor 2): cellular pActivity 7.7
- HPGD (15-hydroxyprostaglandin dehydrogenase): biochemical pActivity 4.5
- HSD17B10 (hydroxysteroid 17-beta dehydrogenase 10): biochemical pActivity 4.45
- KDM4E (lysine demethylase 4E): biochemical pActivity 4.55
- KMT2A (lysine methyltransferase 2A): biochemical pActivity 5.05
- LEF: biochemical pActivity 5.3
- MAPK1 (mitogen-activated protein kinase 1): biochemical pActivity 4.88
- MAPT (microtubule associated protein tau): biochemical pActivity 5.1
- MEN1 (menin 1): biochemical pActivity 5.05
- RORC (RAR related orphan receptor C): biochemical pActivity 4.88
- TP53 (tumor protein p53): biochemical pActivity 4.5
